# forelimb digit 4

Organism: Mus musculus
Source: Alliance of Genome Resources curated wild-type expression
Aspect: anatomical structure

Genes expressed here (25):
- Acvr1 (activin A receptor, type 1): (TS20, RNA in situ) PMID:33217406; (TS22, RNA in situ) PMID:33217406; 1 more
- Angptl1 (angiopoietin-like 1): (TS25, RT-PCR) PMID:41145595
- Bcat1 (branched chain aminotransferase 1, cytosolic): (TS25, RT-PCR) PMID:41145595
- Bmp4 (bone morphogenetic protein 4): (TS20, RNA in situ) PMID:23913870
- Ccn3 (cellular communication network factor 3): (TS25, RT-PCR) PMID:41145595
- Dach1 (dachshund family transcription factor 1): (TS21, RNA in situ) PMID:9915577; (TS20, RNA in situ) PMID:9915577
- Dlk1 (delta like non-canonical Notch ligand 1): (TS25, RT-PCR) PMID:41145595
- Foxf2 (forkhead box F2): (TS20, RNA in situ) PMID:14745957
- Galnt5 (polypeptide N-acetylgalactosaminyltransferase 5): (TS25, RT-PCR) PMID:41145595
- Has2 (hyaluronan synthase 2): (TS25, RT-PCR) PMID:41145595
- Ihh (Indian hedgehog): (TS20, RNA in situ) PMID:23913870; (TS23, RNA in situ) PMID:23913870
- Irx1 (Iroquois homeobox 1): (TS20, RNA in situ) PMID:20408909; (TS21, RNA in situ) PMID:20408909
- Irx2 (Iroquois homeobox 2): (TS20, RNA in situ) PMID:20408909; (TS21, RNA in situ) PMID:20408909
- Itm2a (integral membrane protein 2A): (TS25, RT-PCR) PMID:41145595
- Myo10 (myosin X): (TS21, knock-in reporter) PMID:30679680; (TS20, knock-in reporter) PMID:30679680
- Papss2 (3'-phosphoadenosine 5'-phosphosulfate synthase 2): (TS23, RNA in situ) PMID:21267068
- Prickle1 (prickle planar cell polarity protein 1): (TS20, RNA in situ) PMID:23913870
- Rian (RNA imprinted and accumulated in nucleus): (TS25, RT-PCR) PMID:41145595
- Rprm (reprimo, TP53 dependent G2 arrest mediator candidate): (TS20, RNA in situ) PMID:34254395
- Sall1 (spalt like transcription factor 1): (TS21, RNA in situ) PMID:11231076
- Scx (scleraxis scleraxis bHLH transcription factor): (TS22, RNA in situ) PMID:19384958
- Ssc5d (scavenger receptor cysteine rich family, 5 domains): (TS25, RT-PCR) PMID:41145595
- Tbx15 (T-box 15): (TS23, knock-in reporter) PMID:15652702; (TS23, RNA in situ) PMID:15652702
- Tmem97 (transmembrane protein 97): (TS23, RNA in situ) PMID:21267068
- Zfp704 (zinc finger protein 704): (TS22, knock-in reporter) PMID:17693064

Further genes annotated to more specific terms (28):
Adam12, Col2a1, Col8a1, Col9a1, Cthrc1, Daam2, Eomes, Gli1, Hoxa13, Hoxd12, Il16, Ism1, Ndrg2, Podn, Ptch1, Sec16b, Serinc5, Slc27a1, Slc38a6, Sox9, Stc1, Synpo, Tbx2, Tgfbi, Tgif2,
Thsd7a, Tut7, Zim1

Identifier: EMAPA:17438
Parent terms: is a forelimb digit; is a limb digit 4
Child terms with annotated genes: forelimb digit 4 mesenchyme (16); forelimb digit 4 skin (1); forelimb digit 4 metacarpal (3); forelimb digit 4 phalanx (13)
